Organism: Mus musculus
Source: Gene Ontology annotations
Aspect: biological process
Evidence codes: IEA electronic annotation; ISO sequence orthology; NAS non-traceable author statement

Genes annotated directly (3):
- Plau: involved in, NAS PMID:3920216
- Plaur: involved in, NAS PMID:3920216
- Slurp1 (secreted Ly6/Plaur domain containing 1): involved in, IEA; ISO

Complexes and other annotated entities (1):
- uPA-uPAR complex: involved in, NAS PMID:3920216

GO term: urokinase plasminogen activator signaling pathway
The series of molecular signals initiated by urokinase plasminogen activator binding to its receptor on the surface of a target cell, and ending with the regulation of a downstream cellular process, e.g. transcription.
Identifier: GO:0038195
Synonyms: uPA signaling pathway
Parent terms: is a cell surface receptor signaling pathway
